Organism: Drosophila melanogaster
Source: FlyBase phenotype annotations (phenotypic class, or the anatomical structure affected)

Genes whose perturbation gives this phenotype (10):
- sxc (super sex combs): sxc<1>
- Scm (Sex comb on midleg): Scm<1> (germline clone); Scm<1>; Scm<D2> PMID:2511424
- E(z) (Enhancer of zeste): E(z)<32> (maternal effect, heat sensitive) PMID:2341036
- Ubx (Ultrabithorax): Ubx<bxd-68>; Ubx<Ubx-Plac61> PMID:7828822; Ubx<bxd-266>; 3 more
- nub (nubbin): nub<hs.PC> PMID:8518192
- Pcl (Polycomblike): Pcl<1>; Pcl<1> (germline clone)
- pdm2 (POU domain protein 2): pdm2<hs.PC> PMID:8518192
- hry (hairy): hry<41> PMID:17246301
- tsh (teashirt): tsh<R6> PMID:9431813
- Sce (Sex combs extra): Sce<1> (germline clone)

Further genes annotated to more specific terms (59):
- abd-A (abdominal A)
- Abd-B (Abdominal B)
- Amph (Amphiphysin)
- aos (argos)
- arm (armadillo)
- ato (atonal)
- bcd (bicoid)
- bocks (bocksbeutel)
- brk (brinker)
- btd (buttonhead)
- cnc (cap-n-collar)
- cype (cyclope)
- Dr (Drop)
- drk (downstream of receptor kinase)
- drl (derailed)
- dsh (dishevelled)
- Egfr (Epidermal growth factor receptor)
- en (engrailed)
- fs(2)mel2 (female sterile (2) maternal effect lethal 2)
- fs(2)mel4 (female sterile (2) maternal effect lethal 4)
- ftz (fushi tarazu)
- ftz-f1 (ftz transcription factor 1)
- gcm (glial cells missing)
- gsb (gooseberry)
- hh (hedgehog)
- hth (homothorax)
- htl (heartless)
- insc (inscuteable)
- klar (klarsicht)
- kn (knot)
- Kr (Kruppel)
- LanA (Laminin A)
- lola (longitudinals lacking)
- nanos (nanos)
- nau (nautilus)
- nkd (naked cuticle)
- Nrg (Neuroglian)
- numb (numb)
- oc (ocelliless)
- odd (odd skipped)
- pck (pickel)
- pnt (pointed)
- por (porcupine)
- ptc (patched)
- Raf (Raf oncogene)
- Ras85D (Ras oncogene at 85D)
- rho (rhomboid)
- rib (ribbon)
- scw (screw)
- sgg (shaggy)
- slp2 (sloppy paired 2)
- smo (smoothened)
- Sos (Son of sevenless)
- spdo (sanpodo)
- spi (spitz)
- tkv (thickveins)
- vah
- vvl (ventral veins lacking)
- wg (wingless)

Phenotype: larval abdominal segment 1
Any abdominal segment 1 of the larva.
Identifier: FBbt:00001748
Parent terms: is a abdominal segment 1; is a larval abdominal segment A1-7
Child terms with annotated genes: anterior dorsal histoblast nest abdominal 1 (1); posterior dorsal histoblast nest abdominal 1 (1); ventral histoblast nest abdominal 1 (1); spiracular histoblast nest abdominal 1 (1); abdominal 1 lateral monoscolopidial chordotonal organ lch1 (3); abdominal 1 lateral pentascolopidial chordotonal organ lch5 (18); abdominal 1 lateral trichoid sensillum lh1 (1); abdominal 1 lateral trichoid sensillum lh2 (1); abdominal 1 lateral campaniform sensillum lc1 (1); abdominal 1 ventral monoscolopidial chordotonal organ vch1 (7); abdominal 1 ventral denticle belt (35); hypodermal muscle of larval abdominal 1 (14); larval abdominal 1 neuromere (2)
